microRNA set: aminoacyl-tRNA metabolism involved in translational fidelity
Species: Homo sapiens
Database: miEAA, miRPathDB GO Biological process mature

microRNAs (2):
hsa-miR-331-3p, hsa-miR-484
